Gene group: Casein kinase 2 subunits (CSNK2)
Species: Homo sapiens
Database: HGNC gene groups
Description: Casein kinase 2 (CK2 or CK-II) is one of the first identified protein kinases. It phosphorylates hundreds of physiological substrates, and is one of the major contributors to the generation of the human phospho-proteome. Structurally, mammalian CK2 is a tetrameric enzyme, composed of two catalytic and two regulatory subunits. The catalytic ones might be represented either by alpha or alpha prime, very similar but encoded by two different genes, CSNK2A1 and CSNK2A2, respectively, while only one human CK2 regulatory subunit exists, beta, encoded by the CSNK2B gene. The regulatory functions of beta are limited to preserving the enzyme stability and driving the selection of substrates. In fact, CK2 is constitutively active, and catalytically competent also in its monomeric form. References: PMID:33994545.
Identifier: HGNC group 3780
Child terms with annotated genes: Casein kinase 2 alpha family (CSNK2A) (3); Casein kinase 2 beta family (CSNK2B) (1)

Casein kinase 2 alpha family (CSNK2A) (3):
CSNK2A1 CSNK2A2 CSNK2A3

Casein kinase 2 beta family (CSNK2B) (1):
CSNK2B
